Organism: Homo sapiens
Source: HGNC gene groups

Members (1):
- HDAC11 (histone deacetylase 11)

Gene group: Histone deacetylases, class IV (HDAC)
Identifier: HGNC group 991
Parent terms: subgroup of Histone deacetylase superfamily (HDAC, SIRT)
